GO term: luteinizing hormone receptor activity
Species: Macaca mulatta
Database: Gene Ontology annotations
Description: Combining with luteinizing hormone (also called lutropin) to initiate a change in cell activity.
Identifier: GO:0004964
Synonyms: LH receptor; LHR; lutropin receptor
Parent terms: is a G protein-coupled receptor activity; is a protein-hormone receptor activity
Aspect: molecular function
Evidence codes: IBA biological aspect of ancestor; IEA electronic annotation

Genes annotated directly (1):
- LHCGR (luteinizing hormone/choriogonadotropin receptor): enables, IBA; IEA
